Phenotype: Short distal phalanx of the thumb
Species: Homo sapiens
Database: Human Phenotype Ontology gene annotations
Description: Hypoplastic (short) distal phalanx of the thumb.
Identifier: HP:0009650
Synonyms: Hypoplastic terminal thumb phalanx; Hypoplastic/small distal phalanx of the thumb; Short outermost bone of the thumb; Short terminal thumb phalanx; Short thumb terminal phalanx; Small terminal thumb phalanx
Parent terms: is a Aplasia/Hypoplasia of the distal phalanx of the thumb; is a Short phalanx of the thumb; is a Short distal phalanx of finger

Genes with this phenotype in their diseases (8):
- PTCH1 (patched 1): basal cell nevus syndrome 1 (OMIM:109400)
- KNSTRN (kinetochore localized astrin (SPAG5) binding protein): Combined immunodeficiency with facio-oculo-skeletal anomalies (ORPHA:221139, frequent)
- BMPR1B (bone morphogenetic protein receptor type 1B): brachydactyly type A1D (OMIM:616849, 2/2)
- MAP3K7 (mitogen-activated protein kinase kinase kinase 7): Frontometaphyseal dysplasia (ORPHA:1826, frequent)
- GNAS (GNAS complex locus): Pseudopseudohypoparathyroidism (ORPHA:79445, occasional)
- PIK3CD (phosphatidylinositol-4,5-bisphosphate 3-kinase catalytic subunit delta): Combined immunodeficiency with facio-oculo-skeletal anomalies (ORPHA:221139, frequent)
- FLNA (filamin A): Frontometaphyseal dysplasia (ORPHA:1826, frequent)
- SALL4 (spalt like transcription factor 4): Acro-renal-ocular syndrome (ORPHA:959, very frequent)
